Organism: Danio rerio
Source: Alliance of Genome Resources disease annotations
Evidence codes: IEA electronic annotation; TAS traceable author statement

Associated genes (1):
- opa3 (outer mitochondrial membrane lipid metabolism regulator OPA3): implicated via orthology, IEA based on OPA3 (Hsa), Opa3 (Mmu) | implicated, TAS (hg8Tg) PMID:20627962

Disease: 3-methylglutaconic aciduria type 3
A 3-methylglutaconic aciduria that has material basis in mutation in homozygous mutation in the OPA3 gene on chromosome 19q13.32.
Identifier: DOID:0110004
Synonyms: 3-methylglutaconic aciduria, type III; autosomal recessive optic atrophy plus syndrome; autosomal recessive optic atrophy type 3; Costeff optic atrophy syndrome; Costeff syndrome; infantile optic atrophy with chorea and spastic paraplegia
Parent terms: is a autosomal recessive disease; is a 3-methylglutaconic aciduria; is a choreatic disease; is a hereditary spastic paraplegia; is a optic atrophy
